NAA35 (Homo sapiens): relations recorded in MSigDB transcription factor motif sets

NAA35 has its expression controlled by EGR1; EGR2; EGR3; MAZ; NRF1.